Gene list: fgfr1
Organism: Homo sapiens
Source: Harmonizome dataset GeneRIF Biological Term Annotations
Set type: biological term
Association: gene-biological term associations from literature-supported statements describing functions of genes
Measurement: association by literature curation
fibroblast growth factor receptor 1. The protein encoded by this gene is a member of the fibroblast growth factor receptor (FGFR) family, where amino acid sequence is highly conserved between members and throughout evolution. FGFR family members differ from one another in their ligand affinities and tissue distribution. A full-length representative protein consists of an extracellular region, composed of three immunoglobulin-like domains, a single hydrophobic membrane-spanning segment and a cytoplasmic tyrosine kinase domain. The extracellular portion of the protein interacts with fibroblast growth factors, setting in motion a cascade of downstream signals, ultimately influencing mitogenesis and differentiation. This particular family member binds both acidic and basic fibroblast growth factors and is involved in limb induction. Mutations in this gene have been associated with Pfeiffer syndrome, Jackson-Weiss syndrome, Antley-Bixler syndrome, osteoglophonic dysplasia, and autosomal dominant Kallmann syndrome 2. Chromosomal aberrations involving this gene are associated with stem cell myeloproliferative disorder and stem cell leukemia lymphoma syndrome. Alternatively spliced variants which encode different protein isoforms have been described; however, not all variants have been fully characterized. [provided by RefSeq, Jul 2008] (NCBI Entrez Gene Database, 2260)

Genes (76):
- AKT1 (AKT serine/threonine kinase 1)
- ANOS1 (anosmin 1)
- ARRB2 (arrestin beta 2)
- BAG4 (BAG cochaperone 4)
- BCR (BCR activator of RhoGEF and GTPase)
- BMP4 (bone morphogenetic protein 4)
- CCND1 (cyclin D1)
- CDC73 (cell division cycle 73)
- CDH1 (cadherin 1)
- CDH2 (cadherin 2)
- CEP350 (centrosomal protein 350)
- CEP43 (centrosomal protein 43)
- CHD7 (chromodomain helicase DNA binding protein 7)
- CNTRL (centriolin)
- CTNNB1 (catenin beta 1)
- DDHD2 (DDHD domain containing 2)
- ERBB3 (erb-b2 receptor tyrosine kinase 3)
- FABP3 (fatty acid binding protein 3)
- FGF10 (fibroblast growth factor 10)
- FGF18 (fibroblast growth factor 18)
- FGF19 (fibroblast growth factor 19)
- FGF2 (fibroblast growth factor 2)
- FGF21 (fibroblast growth factor 21)
- FGF3 (fibroblast growth factor 3)
- FGF7 (fibroblast growth factor 7)
- FGF8 (fibroblast growth factor 8)
- FGFR1 (fibroblast growth factor receptor 1)
- FGFR1OP2 (FGFR1 oncogene partner 2)
- FGFR2 (fibroblast growth factor receptor 2)
- FGFR3 (fibroblast growth factor receptor 3)
- FGFR4 (fibroblast growth factor receptor 4)
- FLRT1 (fibronectin leucine rich transmembrane protein 1)
- FLT1 (fms related receptor tyrosine kinase 1)
- FOXO1 (forkhead box O1)
- GNRH1 (gonadotropin releasing hormone 1)
- GNRHR (gonadotropin releasing hormone receptor)
- GPC1 (glypican 1)
- GRB14 (growth factor receptor bound protein 14)
- HPSE (heparanase)
- HTR1A (5-hydroxytryptamine receptor 1A)
- JUN (Jun proto-oncogene, AP-1 transcription factor subunit)
- KDR (kinase insert domain receptor)
- KISS1R (KISS1 receptor)
- KLB (klotho beta)
- KLF10 (KLF transcription factor 10)
- LDHA (lactate dehydrogenase A)
- MIR149 (microRNA 149)
- MIR198 (microRNA 198)
- MIR214 (microRNA 214)
- MIR424 (microRNA 424)
- MUC4 (mucin 4, cell surface associated)
- MYC (MYC proto-oncogene, bHLH transcription factor)
- NCAM1 (neural cell adhesion molecule 1)
- NEDD4 (NEDD4 E3 ubiquitin protein ligase)
- NFASC (neurofascin)
- NOG (noggin)
- NSMF (NMDA receptor synaptonuclear signaling and neuronal migration factor)
- PDGFA (platelet derived growth factor subunit A)
- PDGFRA (platelet derived growth factor receptor alpha)
- PDGFRB (platelet derived growth factor receptor beta)
- PLAG1 (PLAG1 zinc finger)
- PROKR2 (prokineticin receptor 2)
- RPS6KA3 (ribosomal protein S6 kinase A3)
- S100B (S100 calcium binding protein B)
- SDC1 (syndecan 1)
- SOX2 (SRY-box transcription factor 2)
- TBXA2R (thromboxane A2 receptor)
- TEAD4 (TEA domain transcription factor 4)
- TGFB1 (transforming growth factor beta 1)
- TGFBR3 (transforming growth factor beta receptor 3)
- TIMP2 (TIMP metallopeptidase inhibitor 2)
- TP53 (tumor protein p53)
- TPR (translocated promoter region, nuclear basket protein)
- VEGFA (vascular endothelial growth factor A)
- WNT1 (Wnt family member 1)
- ZNF703 (zinc finger protein 703)
